# PMC9538974-JCB 202111137 TableS3.xlsx-AD16 EX527 Up Genes GO BP-Unnamed 92

Organism: Homo sapiens
Source: Enrichr library Rummagene signatures
Set type: gene sets mined from supplementary tables of open-access papers
Resource: https://rummagene.com/

Labelled up (20):
CRYAB, IRAK1, MEF2A, SLC15A4, ATP6V0E2, PLCD4, PHACTR2, PKN1, UNC5B, KIF5C, WASHC2C, DCX, SYNGAP1, GLI3, CLASP1, SHMT2, MKLN1, WASHC2A, SORT1, IGFBP3

Study: PMC9538974
